Organism: Homo sapiens
Source: Harmonizome dataset Pathway Commons Protein-Protein Interactions
Set type: interacting protein
Association: protein-protein associations from low-throughput or high-throughput protein-protein interaction data
Measurement: association by data aggregation

Genes (323):
ABCA1, ABCA9, ABCB1, ABRA, ACACA, ACACB, ACTC1, ADAMTS20, ADNP, AGK, AGPAT1, AHNAK, AHNAK2, AIFM2, AJAP1, ALPK3, ANLN, AP4B1, ARFGAP1, ARG1, ARID4B, ARID5B, ATM, ATP5F1C, ATP5PO,
ATP6V1D, BAHCC1, BICRA, BPTF, BRD10, BRWD1, BUB1, C4A, CACNA1G, CALCOCO2, CALD1, CAVIN3, CBFB, CCM2L, CDC26, CDC42EP1, CDC5L, CDK5RAP2, CDK6, CDV3, CENPV, CEP170, CEP55, CFAP91, CFL1,
CHAF1B, CKAP4, CLEC11A, CLSTN1, CNOT11, CNOT4, CNTN5, CPSF2, CROCC, CSF1, CSMD2, CTBP1, CTR9, CYBA, CYP2U1, DACT1, DDX24, DDX47, DDX51, DENND3, DENND6B, DHX58, DIP2B, DIRAS2, DNAH8,
DNAJB12, DPM1, DUSP15, DYNC1LI1, DYNLRB1, EHHADH, ELFN1, EP400, EPC1, ERBIN, ERP44, ETV3, ETV6, EXOSC1, FAF2, FAM117B, FANCM, FASTKD1, FERMT3, FLNA, FN1, FOSL2, FOXC2, FRMD6, FRMPD4,
FZD10, FZR1, GABRR1, GEMIN5, GFPT1, GPR158, GSK3B, GTF3C4, H1-1, H2AC4, H2AZ1, H2BC14, H3-3A, HADHB, HCFC2, HGS, HIRA, HK1, HNRNPC, HOXA10, HOXB5, HSD17B4, HSPB1, IFT54, IGF2BP2,
IL16, IL1B, IMMT, INSM1, ITGAL, JUN, KALRN, KANK2, KARS1, KCNG3, KIAA0319, KIF12, KIF20B, KIF5A, KIF5B, KIF5C, KLF10, KMT2A, LBX2, LCN12, LGALS1, LGALS7B, LIMS1, LOX, LRP1B,
LUZP1, MAGEB10, MAGI1, MAP1A, MAP3K1, MAP3K5, MAP3K7, MAP7D1, MAST4, MATN4, MAX, MCF2L2, MCM4, MCTP2, MED12L, MFHAS1, MIB1, MIDEAS, MRGBP, MRPL14, MRTFA, MTRF1, MUC3A, MUC5AC, MYC,
MYO18A, MYO1D, NAIP, NAV3, NCOR1, NCOR2, NFIL3, NOMO2, NPC1L1, NPR1, NPTX2, NRDC, NUP98, OBSCN, OGT, OPHN1, OTUD4, PADI2, PALD1, PCBP2, PDHA2, PDLIM4, PDS5B, PFDN2, PGD,
PHF20, PHF6, PITX2, PKM, PLA2G4A, PLEKHH1, PLOD2, PML, POLG, POLR2A, POLR3A, POP4, PPA2, PPIP5K2, PPP2R3B, PREX2, PRG4, PRKAR1B, PRR11, PRRC2A, PSMA3, PSMC1, PSMD2, PTBP1, QPCTL,
RAB11FIP5, RAD50, RAG1, RALGAPA1, RBFA, RBFOX2, RBM10, RBM39, RFX7, RHOT1, RHOT2, RIMS2, RPL26L1, RPP30, RPRD2, RPS16, RPS2, RPS21, RPS27L, RRM1, RRP1B, RUNX1, RUNX2, SACS, SAMD9L,
SBNO2, SDF4, SDHA, SEC11C, SERPINH1, SETX, SGO2, SH3RF1, SHANK2, SHE, SIPA1L3, SKIL, SLC25A10, SMARCA5, SMC6, SMTN, SMYD4, SNRPD2, SNRPF, SNX19, SPATA31H1, SQOR, ST6GALNAC6, SUCLG1, SUCLG2,
SYNE1, TAF2, TBL2, TDG, TENM2, TEX2, TMEM131L, TMPRSS11A, TNFRSF18, TNPO1, TNR, TNS2, TPH1, TPP1, TRABD2A, TRAK2, TRAP1, TRPM1, TRRAP, TUBA4A, TUBB3, TUBB6, TUFM, TXN, UBA1,
UBA52, UBTF, UQCRFS1, USP10, USP36, USP48, WDFY3, WIPF1, XKRX, XYLT1, YAF2, ZBTB18, ZBTB40, ZC3H18, ZC3H7B, ZFHX3, ZNF106, ZNF354B, ZNF541, ZNF586, ZNF703, ZNF740, ZZEF1

Gene list: TRAK1
trafficking protein, kinesin binding 1.  (NCBI Entrez Gene Database, 22906)
Link: http://www.ncbi.nlm.nih.gov/gene/22906
